Organism: Homo sapiens
Source: miEAA, miRTarBase mature

microRNAs (15):
- hsa-miR-1271-5p
- hsa-miR-129-5p
- hsa-miR-16-5p
- hsa-miR-182-5p
- hsa-miR-196a-3p
- hsa-miR-2278
- hsa-miR-29b-1-5p
- hsa-miR-30a-5p
- hsa-miR-3919
- hsa-miR-3925-5p
- hsa-miR-4468
- hsa-miR-5087
- hsa-miR-6501-3p
- hsa-miR-675-5p
- hsa-miR-96-5p

microRNA set: ATP8A2
